# aspartic

Organism: Homo sapiens
Source: Harmonizome dataset Phosphosite Textmining Biological Term Annotations
Set type: biological term
Association: protein-biological term associations by occurrence of biological term in abstracts of publications describing phosphosite on protein
Measurement: association by text-mining

Genes (192):
PIK3R1, SRF, GPI, CEBPB, OLIG1, AICDA, ADRB2, KALRN, ATXN1, MDM2, ABL1, SYNJ1, LIMK2, PRKCA, CAMK4, MYLK, PDE4C, FSCN1, RGS5, FOSB, FUS, EGFR, PDE4B, SULT2B1, P2RX3,
PAK1, MYBPC3, JAK1, HTT, ESR2, IRF2BP2, STK38L, BNC1, C5AR1, MEF2C, MET, LIG1, MOB1B, SNAPIN, KCNJ1, KCNK2, XPA, IRF3, TNNI3, F3, CDK6, RRM2, PSMC5, SMAD7, ESR1,
NHERF1, VDR, FOS, NOS3, SMAD3, TARDBP, TK1, VASP, SUFU, TRPV4, CDC6, AHR, APC, GAD1, GRM5, ELAVL1, PRKD1, CREB1, NOLC1, CALD1, AGAP2, RHO, DARS1, MAD2L1, SLC12A3,
ARRB2, PDE4D, RAF1, PNKP, PRKAA1, OCLN, PXN, GSK3B, EIF2AK1, CEBPA, PRKDC, PRKRA, EIF2S1, ELF3, BACE1, NTRK1, ITGB3, KDELR1, RPS6KA5, STAT5A, GORASP1, SLC6A4, DNM1L, PTK2, BAD,
NOS1, IQGAP1, CDKN1A, KCNB1, ASIC1, GRIA1, SLC1A1, ATP1A1, OPRD1, PTEN, CEACAM1, ALDOC, SNCA, MFN2, CACNA1B, CASQ2, ABI1, AURKA, A1CF, POLD3, MAP3K8, HSPA1A, MYL9, MAP2K1, ARRB1,
PGR, FLI1, LCP2, RAB4A, PLIN1, KCNIP3, POLR2A, KIT, GSK3A, MARCKS, AKT1, CYP17A1, JUNB, CDH5, MAPK1, CRYAB, JUN, KCNJ11, PRKAA2, VIM, ITGB4, CNN3, DAPK1, KCNC4, SLC12A2,
MAPK3, NPM1, MYH9, CTNNB1, KCNQ1, STX1A, NFKB1, CAMK2A, CDC25C, STK39, DRD2, HSPB1, STXBP1, TAGLN, PRKCD, NFAT5, SLC6A3, TOPORS, KDR, PLK1, BIK, AQP2, POU1F1, SLC5A5, TGFBR1,
RUNX1, NF2, MAP2K2, ROCK2, MAPT, SLC4A4, IRF5, NME1, SNPH, NFKBIA, ATXN3, RPS6KB2, ATP12A, NUAK1, CAMK2G, ADRB1, TP53
